Organism: Homo sapiens
Source: miEAA, TransmiR Transcription factors precursor

microRNAs (148):
- hsa-let-7c
- hsa-mir-10399
- hsa-mir-11401
- hsa-mir-1184-1
- hsa-mir-1203
- hsa-mir-12132
- hsa-mir-1255b-2
- hsa-mir-125b-2
- hsa-mir-1273c
- hsa-mir-1284
- hsa-mir-1302-4
- hsa-mir-1302-8
- hsa-mir-137
- hsa-mir-1469
- hsa-mir-15a
- hsa-mir-16-1
- hsa-mir-181a-2
- hsa-mir-181b-2
- hsa-mir-1976
- hsa-mir-198
- hsa-mir-211
- hsa-mir-2116
- hsa-mir-216a
- hsa-mir-216b
- hsa-mir-217
- hsa-mir-2276
- hsa-mir-2681
- hsa-mir-2682
- hsa-mir-28
- hsa-mir-2909
- hsa-mir-29b-2
- hsa-mir-29c
- hsa-mir-30e
- hsa-mir-3115
- hsa-mir-3120
- hsa-mir-3125
- hsa-mir-3133
- hsa-mir-3134
- hsa-mir-3137
- hsa-mir-3151
- hsa-mir-3160-2
- hsa-mir-3183
- hsa-mir-3194
- hsa-mir-3197
- hsa-mir-34b
- hsa-mir-34c
- hsa-mir-3605
- hsa-mir-3613
- hsa-mir-3661
- hsa-mir-3679
- hsa-mir-3688-2
- hsa-mir-378e
- hsa-mir-383
- hsa-mir-3926-1
- hsa-mir-3973
- hsa-mir-3975
- hsa-mir-423
- hsa-mir-4256
- hsa-mir-4269
- hsa-mir-4275
- hsa-mir-4280
- hsa-mir-4282
- hsa-mir-4296
- hsa-mir-4306
- hsa-mir-4315-2
- hsa-mir-4422
- hsa-mir-4448
- hsa-mir-4450
- hsa-mir-4455
- hsa-mir-4470
- hsa-mir-4477a
- hsa-mir-4485
- hsa-mir-4519
- hsa-mir-4523
- hsa-mir-4637
- hsa-mir-4659b
- hsa-mir-4661
- hsa-mir-4666b
- hsa-mir-4680
- hsa-mir-4698
- hsa-mir-4699
- hsa-mir-4705
- hsa-mir-4720
- hsa-mir-4729
- hsa-mir-4744
- hsa-mir-4761
- hsa-mir-4762
- hsa-mir-4766
- hsa-mir-4771-2
- hsa-mir-4785
- hsa-mir-4788
- hsa-mir-4796
- hsa-mir-4804
- hsa-mir-489
- hsa-mir-490
- hsa-mir-5194
- hsa-mir-548ad
- hsa-mir-548ah
- hsa-mir-548e
- hsa-mir-548f-3
- hsa-mir-548n
- hsa-mir-548t
- hsa-mir-5591
- hsa-mir-561
- hsa-mir-567
- hsa-mir-568
- hsa-mir-5692b
- hsa-mir-5692c-1
- hsa-mir-5694
- hsa-mir-5698
- hsa-mir-570
- hsa-mir-5702
- hsa-mir-5705
- hsa-mir-577
- hsa-mir-589
- hsa-mir-603
- hsa-mir-6073
- hsa-mir-612
- hsa-mir-620
- hsa-mir-625
- hsa-mir-629
- hsa-mir-640
- hsa-mir-645
- hsa-mir-6512
- hsa-mir-653
- hsa-mir-6716
- hsa-mir-6730
- hsa-mir-6739
- hsa-mir-6755
- hsa-mir-6763
- hsa-mir-6771
- hsa-mir-6829
- hsa-mir-6841
- hsa-mir-6854
- hsa-mir-7110
- hsa-mir-7156
- hsa-mir-7162
- hsa-mir-761
- hsa-mir-7848
- hsa-mir-7849
- hsa-mir-7973-1
- hsa-mir-8057
- hsa-mir-8068
- hsa-mir-8074
- hsa-mir-8079
- hsa-mir-887
- hsa-mir-944
- hsa-mir-99a

microRNA set: LMNA
